Gene set: USTEKINUMAB
Species: Homo sapiens
Database: Harmonizome dataset DGIdb Drug Targets 2026
Link: https://dgidb.org/results?searchType=drug&searchTerms=USTEKINUMAB
Set type: drug
Association: protein-drug associations by data aggregation and curation
Measurement: association by data aggregation

Genes (20):
C9orf72, TIRAP, AGBL4, SLC22A4, IL23A, TLR5, ZNF816, ADAM33, STAT4, IL12B, IL12A, IL17F, NFKBIA, TNFRSF1B, IL13, CHUK, PDF, HLA-C, IL1B, HTR2A
